Gene set: lovastatin BOSS
Species: Homo sapiens
Database: Enrichr library DSigDB
Set type: genes related to a drug: targets, kinase assay hits, perturbation signatures and literature links
Resource: http://tanlab.ucdenver.edu/DSigDB/DSigDBv1.0/

Genes (59):
- EPHB2 (EPH receptor B2)
- VDR (vitamin D receptor)
- NR3C1 (nuclear receptor subfamily 3 group C member 1)
- NR1I2 (nuclear receptor subfamily 1 group I member 2)
- NFE2L2 (NFE2 like bZIP transcription factor 2)
- ATP8A2 (ATPase phospholipid transporting 8A2)
- HLP (hyperkeratosis lenticularis perstans)
- LPL (lipoprotein lipase)
- MTR (5-methyltetrahydrofolate-homocysteine methyltransferase)
- CYP19A1 (cytochrome P450 family 19 subfamily A member 1)
- ABCD1 (ATP binding cassette subfamily D member 1)
- ATP6V0A2 (ATPase H+ transporting V0 subunit a2)
- CYP2D6 (cytochrome P450 family 2 subfamily D member 6 (gene/pseudogene))
- CYP2C9 (cytochrome P450 family 2 subfamily C member 9)
- AR (androgen receptor)
- MDM2 (MDM2 proto-oncogene)
- CASP3 (caspase 3)
- ABCB1 (ATP binding cassette subfamily B member 1)
- CYP2B6 (cytochrome P450 family 2 subfamily B member 6)
- TNF (tumor necrosis factor)
- IL6 (interleukin 6)
- PHETA1 (PH domain containing endocytic trafficking adaptor 1)
- MAPK3 (mitogen-activated protein kinase 3)
- CYP1A2 (cytochrome P450 family 1 subfamily A member 2)
- EHMT2 (euchromatic histone lysine methyltransferase 2)
- EGFR (epidermal growth factor receptor)
- ICAM1 (intercellular adhesion molecule 1)
- GYPE (glycophorin E (MNS blood group))
- FTH1 (ferritin heavy chain 1)
- FES (FES proto-oncogene, tyrosine kinase)
- LEP (leptin)
- POLD4 (DNA polymerase delta 4, accessory subunit)
- PCNA (proliferating cell nuclear antigen)
- ROS1 (ROS proto-oncogene 1, receptor tyrosine kinase)
- SREBF2 (sterol regulatory element binding transcription factor 2)
- RAC1 (Rac family small GTPase 1)
- STK33 (serine/threonine kinase 33)
- SLC7A1 (solute carrier family 7 member 1)
- SMARCA2 (SWI/SNF related BAF chromatin remodeling complex subunit ATPase 2)
- CYGB (cytoglobin)
- ABCA1 (ATP binding cassette subfamily A member 1)
- CYP2C19 (cytochrome P450 family 2 subfamily C member 19)
- SMN2 (survival of motor neuron 2, centromeric)
- ROCK1 (Rho associated coiled-coil containing protein kinase 1)
- GAPDH (glyceraldehyde-3-phosphate dehydrogenase)
- MDM4 (MDM4 regulator of p53)
- BBS9 (Bardet-Biedl syndrome 9)
- NR0B1 (nuclear receptor subfamily 0 group B member 1)
- VCAM1 (vascular cell adhesion molecule 1)
- SMN1 (survival of motor neuron 1, telomeric)
- TDP1 (tyrosyl-DNA phosphodiesterase 1)
- HSD11B1 (hydroxysteroid 11-beta dehydrogenase 1)
- TP53 (tumor protein p53)
- AKT1 (AKT serine/threonine kinase 1)
- CYP2C8 (cytochrome P450 family 2 subfamily C member 8)
- BCL2 (BCL2 apoptosis regulator)
- CDT1 (chromatin licensing and DNA replication factor 1)
- CYP3A4 (cytochrome P450 family 3 subfamily A member 4)
- IDH1 (isocitrate dehydrogenase (NADP(+)) 1)
